# PACSIN2

Organism: Homo sapiens
Source: miEAA, miRTarBase mature

microRNAs (15):
- hsa-miR-155-5p
- hsa-miR-6124
- hsa-miR-1286
- hsa-miR-873-5p
- hsa-miR-3691-5p
- hsa-miR-193b-3p
- hsa-miR-7161-5p
- hsa-miR-6849-5p
- hsa-miR-548g-3p
- hsa-miR-4722-5p
- hsa-miR-548u
- hsa-miR-3681-5p
- hsa-miR-548av-3p
- hsa-miR-4433b-3p
- hsa-miR-8087
